Disease: Charcot-Marie-Tooth disease type 4F
Species: Mus musculus
Database: Alliance of Genome Resources disease annotations
Description: A Charcot-Marie-Tooth disease type 4 that has material basis in homozygous or compound heterozygous mutation in the periaxin gene (PRX) on chromosome 19q13.
Identifier: DOID:0110193
Synonyms: Charcot-Marie-Tooth disease, demyelinating, type 4F; CMT4F
Parent terms: is a Charcot-Marie-Tooth disease type 4; is a autosomal recessive disease
Evidence codes: IEA electronic annotation

Associated genes (1):
- Prx (periaxin): implicated via orthology, IEA based on PRX (Hsa)
